Set: Tesmilifene CTD 00001953
Species: Homo sapiens
Database: Enrichr library DSigDB
Set type: genes related to a drug: targets, kinase assay hits, perturbation signatures and literature links
Resource: http://tanlab.ucdenver.edu/DSigDB/DSigDBv1.0/

Genes (13):
- ITGAX (integrin subunit alpha X)
- GMNN (geminin DNA replication inhibitor)
- TDP1 (tyrosyl-DNA phosphodiesterase 1)
- LRP1 (LDL receptor related protein 1)
- CYP1A2 (cytochrome P450 family 1 subfamily A member 2)
- CYP2C19 (cytochrome P450 family 2 subfamily C member 19)
- CD33 (CD33 molecule)
- CYP2C9 (cytochrome P450 family 2 subfamily C member 9)
- PTPRC (protein tyrosine phosphatase receptor type C)
- ITGA4 (integrin subunit alpha 4)
- CD86 (CD86 molecule)
- CD40 (CD40 molecule)
- CD14 (CD14 molecule)
